ephb4b
Danio rerio, FishEnrichr library GO Biological Process 2018

Set type: genes annotated to a Gene Ontology biological process

Genes (34):
- csf1ra (colony stimulating factor 1 receptor, a)
- csf1rb (colony stimulating factor 1 receptor, b)
- egfra (epidermal growth factor receptor a (erythroblastic leukemia viral (v-erb-b) oncogene homolog, avian))
- ek1 (eph-like kinase 1)
- epha2a (eph receptor A2 a)
- epha2b (eph receptor A2 b)
- ephb1 (EPH receptor B1)
- ephb3
- ephb3a (eph receptor B3a)
- ephb6 (eph receptor B6)
- erbb3a (erb-b2 receptor tyrosine kinase 3a)
- erbb3b (erb-b2 receptor tyrosine kinase 3b)
- erbb4a (erb-b2 receptor tyrosine kinase 4a)
- erbb4b (erb-b2 receptor tyrosine kinase 4b)
- fgfr2 (fibroblast growth factor receptor 2)
- fgfr3 (fibroblast growth factor receptor 3)
- fgfr4 (fibroblast growth factor receptor 4)
- gper1 (G protein-coupled estrogen receptor 1)
- insra (insulin receptor a)
- insrb (insulin receptor b)
- kdr (kinase insert domain receptor (a type III receptor tyrosine kinase))
- kita (KIT proto-oncogene, receptor tyrosine kinase a)
- kitb (KIT proto-oncogene, receptor tyrosine kinase b)
- met (MET proto-oncogene, receptor tyrosine kinase)
- mst1ra (macrophage stimulating 1 receptor a)
- mst1rb (macrophage stimulating 1 receptor b)
- ntrk1 (neurotrophic tyrosine kinase, receptor, type 1)
- pgk1 (phosphoglycerate kinase 1)
- rb1cc1 (RB1-inducible coiled-coil 1)
- smn1 (survival of motor neuron 1, telomeric)
- tie1 (tyrosine kinase with immunoglobulin-like and EGF-like domains 1)
- vac14 (vac14 homolog (S. cerevisiae))
- vegfc (vascular endothelial growth factor c)
- vegfd (vascular endothelial growth factor D)
